methylenetetrahydrofolate dehydrogenase (NADP+) activity
Danio rerio, Gene Ontology annotations

Catalysis of the reaction: (6R)-5,10-methylene-5,6,7,8-tetrahydrofolate + NADP+ = (6R)-5,10-methenyltetrahydrofolate + NADPH.

Identifier: GO:0004488
Parent terms: is a oxidoreductase activity, acting on the CH-NH group of donors, NAD or NADP as acceptor
Aspect: molecular function
Evidence codes: IBA biological aspect of ancestor; IEA electronic annotation

Genes annotated directly (3):
- mthfd1a (methylenetetrahydrofolate dehydrogenase (NADP+ dependent) 1a, methenyltetrahydrofolate cyclohydrolase, formyltetrahydrofolate synthetase): enables, IEA; IBA
- mthfd1l (methylenetetrahydrofolate dehydrogenase (NADP+ dependent) 1 like): enables, IEA
- mthfd2l (methylenetetrahydrofolate dehydrogenase (NADP+ dependent) 2 like): enables, IEA; IBA
